Gene list: PBXIP1
Species: Homo sapiens
Database: Harmonizome dataset Pathway Commons Protein-Protein Interactions
Description: pre-B-cell leukemia homeobox interacting protein 1.  (NCBI Entrez Gene Database, 57326)
Link: http://www.ncbi.nlm.nih.gov/gene/57326
Set type: interacting protein
Association: protein-protein associations from low-throughput or high-throughput protein-protein interaction data
Measurement: association by data aggregation

Genes (439):
LSM7, SMURF2, ERI1, DDX3Y, HNRNPL, SNRPD2, RPS27, TUBB, SNRPB2, G3BP1, SUMO2, LRPAP1, HKDC1, TRIM25, NARS1, GTPBP1, MPHOSPH10, SRSF11, ZRANB2, DDX17, SND1, TRA2B, DDX42, U2AF2, NFATC2IP,
KPNB1, TJP2, TSLIG3B, GRB7, EIF3D, CAPRIN1, LIG3, SSBP1, SF3B5, ACLY, TRIM28, PRPF31, SNRPC, HNRNPU, EIF4H, EIF2S1, XRCC6, POP5, GUF1, PRMT1, RBM42, RPP38, HMGB3, CPSF1, GRWD1,
SNRPD3, LRRC59, RPS23, KHDRBS1, MTREX, HMGB2, SYNCRIP, RFC4, RANGAP1, NELFB, GRB2, LSM3, SPATS2L, SF3B1, ILF3, BYSL, IMP3, RTRAF, DHX9, RFC1, RLF, PUS1, ABT1, PRKDC, MATR3,
MOGS, CIRBP, SNRNP70, DAZAP1, MDFI, SNRNP200, TRMT6, FUBP1, SUB1, SRSF4, GPKOW, TSLIG2, RPS6, HDLBP, NEDD8, TSR1, PGD, LSM6, TARS2, DTYMK, AIMP2, ZC3H15, EMG1, NCOR2, CDC5L,
RPL36A, LRRC47, HSPA9, HNRNPD, NMT1, RPS3A, SRSF5, HNRNPF, TARDBP, RPS8, LARS1, H1-4, DDB2, DHX16, HNRNPA3, MSH2, POLRMT, LRPPRC, POLR2C, PSPC1, RNMT, AIMP1, PML, SART1, RPL23,
DDX3X, POLR1C, RPS12, HNRNPLL, SFPQ, RPS3, HARS2, SRRT, RECQL, RBM15, DDX5, DDX47, FBL, DNAH1, SRSF9, ALPP, RXRB, LAD1, TSN, STOM, API5, FEN1, TRMT61A, RBM19, RTCA,
CPSF6, DBR1, WASHC3, HSPA8, NPLOC4, ABCF1, RPL3, HNF4A, METTL1, GEMIN5, BEND3, PCBP2, MARCKSL1, PUS7, EML4, OGDH, CCDC85B, RPS4Y2, RBM14, RPP30, BRPF1, PARP1, UHRF1, KPNA2, HEXIM2,
KARS1, ADD1, QARS, USP39, RPS4X, MEIS1, ATIC, EIF3B, PRPF19, DDX21, PCBP1, HEXIM1, HSPA1B, KHSRP, RPS13, NONO, DPPA2, HMGB1, DHX15, SNRPA1, MICU1, HADHB, GTF2I, RSL1D1, RPS11,
H1-0, PRKCI, DARS1, RPL38, RPL26, RPL24, RBM12, EIF3F, H3-3A, MYBBP1A, NUDT21, TRMT112, RPS29, RNF2, DIS3, LYZ, SRSF1, IGF2BP2, BUD23, TOX4, ADD3, HARS1, CTNND1, IK, DHX30,
SRSF7, ATXN2, MRM1, ASCC3, RPL5, SMARCC1, CNP, NARS2, PECR, EIF3E, RPS25, RPL22, DDX18, HNRNPA1, ASF1A, TFPI, EFTUD2, PPP1CA, PLK1, H4C6, RBMX, RPS17, YTHDF2, EPRS1, SNRPD1,
GTF2E2, EPB41L2, EIF2S3, STRAP, LUC7L2, SUPT5H, LSM2, EIF3A, EXOSC6, HNRNPDL, POLR3C, POLR2H, DDX39B, HNRNPAB, FN1, SUMO3, MSH6, CPSF7, IARS1, COBLL1, PUF60, MARCKS, EXOSC4, LSM14B, RBM39,
SF3B3, RPS18, ELAVL1, LSM14A, RPL8, EIF3C, NOP9, HNRNPM, CCAR1, EWSR1, TIAL1, H1-5, ZNF106, IGF2BP1, DECR1, PCBD2, DDX1, TSNAX, LONP1, TBL2, RPS28, PTBP1, RBM27, SSB, EIF3L,
SUMO1, ZMYND8, ZNF787, RPS2, NOC4L, HNRNPR, ILF2, MRPS12, ATXN2L, DDX54, IGF2BP3, NME2, EIF4B, HNRNPK, SF3B2, GAR1, PRP4K, TAF15, RPS15A, PIP4K2A, RPN1, NOP56, MCAT, POLR3A, SMU1,
FUS, POP4, BCLAF1, DRG1, SGPL1, ASPH, RPS7, POLR2E, PEG3, DPY30, SERBP1, SRP9, HNRNPA0, RARS1, EIF4G1, UBC, MAP4, SRSF3, RUVBL1, CHD8, LUC7L, MAP4K4, TMEM214, LUC7L3, ESF1,
HNRNPH1, H2BC21, CSDE1, NOLC1, U2AF1, RPL23A, SRSF6, SF3A3, PDF, NOA1, ALYREF, ZC3H4, ARID1B, FXR1, PES1, MCM5, EEF1E1, CLK3, RPL35, DUS3L, RPS14, POLD1, USP10, SRP14, RPS26,
RPL26L1, NAA38, DHX38, RPS10, PABPN1, A1CF, SREK1, HELZ, TFB2M, ESR1, UBQLN4, TSLIG3A, HNRNPH3, RPL17, EHHADH, RRP12, FHOD1, SRSF2, TOP1, XRN2, XRCC5, THRAP3, PRKAA2, NOB1, RPS24,
G3BP2, RBM33, ZZZ3, GTF2B, NUFIP2, RTCB, LDHA, RPS9, MARS1, UBAP2L, AUH, TIA1, PRPF8, RPL31, DKC1, FASTKD2, MCM3, SLIRP, NSUN2, EIF2S2, PEG10, DNAJC9, LSM1, H1-10, PRRC2A,
TJP1, CPSF2, USP7, TFAM, THUMPD1, HNRNPA2B1, NXF1, C19orf53, MTDH, NUCLEOLIN, DDX6, GTF2E1, SDAD1, CHCHD1
